Set: negative regulation of cytosolic calcium ion concentration
Species: Homo sapiens
Database: Harmonizome dataset GO Biological Process Annotations
Description: Any process that decreases the concentration of calcium ions in the cytodol. (Gene Ontology, GO_0051481)
Link: http://amigo.geneontology.org/amigo/term/GO:0051481
Set type: biological process
Association: gene-biological process associations from curated gene annotations
Measurement: association by literature curation

Genes (7):
- ATP1A2 (ATPase Na+/K+ transporting subunit alpha 2)
- DRD2 (dopamine receptor D2)
- GTF2I (general transcription factor IIi)
- KCNA5 (potassium voltage-gated channel subfamily A member 5)
- KCNK3 (potassium two pore domain channel subfamily K member 3)
- RYR3 (ryanodine receptor 3)
- SLC8A1 (solute carrier family 8 member A1)
